Organism: Homo sapiens
Source: Gene Ontology annotations
Aspect: biological process
Further genes annotated only to more specific terms: 725
Evidence codes: IEA electronic annotation; ISS sequence or structural similarity

Genes annotated directly (1):
- CSF1 (colony stimulating factor 1): involved in, IEA; ISS PMID:19017797

Genes annotated directly: involved in, IEA (6):
- KITLG (KIT ligand)
- BCL2L2 (BCL2 like 2)
- DEDD (death effector domain containing)
- PPP1R9B (protein phosphatase 1 regulatory subunit 9B)
- NR0B1 (nuclear receptor subfamily 0 group B member 1)
- STXBP1 (syntaxin binding protein 1)

GO term: developmental process involved in reproduction
A developmental process in which a progressive change in the state of some part of an organism, germline or somatic, specifically contributes to its ability to form offspring.
Identifier: GO:0003006
Parent terms: is a reproductive process; is a developmental process
Child terms with annotated genes: antral ovarian follicle growth (5); cumulus cell differentiation (2); ovarian follicle atresia (1); oocyte growth (3); oocyte maturation (22); acrosome assembly (29); Mullerian duct regression (3); maternal placenta development (19); germ cell development (286); spermatogenesis (511); sperm axoneme assembly (30); sperm individualization (3); oocyte construction (6); oocyte axis specification (6); sex determination (15); sex differentiation (157); oocyte differentiation (41); Leydig cell differentiation (2); genitalia morphogenesis (6); oviduct epithelium development (1); development of animal secondary sexual characteristics (1); development of primary sexual characteristics (127); decidualization (16); sperm capacitation (31); spermatid differentiation (203); reproductive structure development (154); Sertoli cell differentiation (12); Sertoli cell development (9); Sertoli cell fate commitment (1); prostate gland morphogenesis (5); prostate glandular acinus development (1); cell differentiation involved in embryonic placenta development (8); prostate gland growth (3); prostate gland epithelium morphogenesis (4); prostate gland stromal morphogenesis (1); epithelial cell differentiation involved in prostate gland development (1); uterus morphogenesis (3); paramesonephric duct development (3); sperm flagellum assembly (51); spermatid cytoplasm removal during spermiation of flagellated sperm (1)
